Podocyte foot process effacement
Homo sapiens, Human Phenotype Ontology gene annotations

An anomaly of podocyte morphology characterized by the loss of the interdigitating foot process pattern (generally called foot process effacement; FPE). The term FPE designates the loss of the usual interdigitating pattern of foot processes of neighboring podocytes, leading to relatively broad expanses of podocyte processes covering the glomerular basement membrane (GBM). It is widely viewed as a pathological derangement that is associated with leakage of macromolecules such as albumin through the glomerular filtration barrier.

Identifier: HP:0031266
Synonyms: Loss of primary podocyte processes
Parent terms: is a Abnormal glomerular visceral epithelial cell morphology

Genes with this phenotype in their diseases (10):
- AVIL (advillin): nephrotic syndrome, type 21 (OMIM:618594)
- DAAM2 (dishevelled associated activator of morphogenesis 2): nephrotic syndrome, type 24 (OMIM:619263, 4/4)
- DGKE (diacylglycerol kinase epsilon): immunoglobulin-mediated membranoproliferative glomerulonephritis (OMIM:615008)
- EMP2 (epithelial membrane protein 2): nephrotic syndrome, type 10 (OMIM:615861)
- KIRREL1 (kirre like nephrin family adhesion molecule 1): nephrotic syndrome, type 23 (OMIM:619201, 1/2)
- LAMB2 (laminin subunit beta 2): LAMB2-related infantile-onset nephrotic syndrome (OMIM:614199, 1/5)
- NOS1AP (nitric oxide synthase 1 adaptor protein): nephrotic syndrome, type 22 (OMIM:619155, 1/1)
- SGPL1 (sphingosine-1-phosphate lyase 1): nephrotic syndrome 14 (OMIM:617575)
- YRDC (yrdC N6-threonylcarbamoyltransferase domain containing): Galloway-Mowat syndrome 10 (OMIM:619609, 1/2)
- ZAP70 (zeta chain of T cell receptor associated protein kinase 70): autoimmune disease, multisystem, infantile-onset, 2 (OMIM:617006, 1/1)
